# xanthine dehydrogenase activity

Organism: Macaca mulatta
Source: Gene Ontology annotations
Aspect: molecular function
Evidence codes: IBA biological aspect of ancestor; IEA electronic annotation

Catalysis of the reaction: xanthine + NAD+ + H2O = urate + NADH + H+.

Genes annotated directly (1):
- XDH (xanthine dehydrogenase): enables, IBA; IEA

Identifier: GO:0004854
Parent terms: is a oxidoreductase activity, acting on CH or CH2 groups, NAD or NADP as acceptor
